Organism: Homo sapiens
Source: Harmonizome dataset GDSC Cell Line Gene Expression Profiles
Set type: cell line
Association: gene-cell line associations by differential expression of gene across cell lines
Measurement: gene expression by microarray

High expression (244):
THOC1, CBFA2T2, ZNF322P1, SRR, SOX1, ZMYM4, SMAD9, TAF5L, GNAO1, SLC35A5, EXTL3, NLRP1, MPPED1, RIMS2, KLHDC3, NDC80, EXOSC9, PFKFB2, RIPPLY3, ADI1, ARHGEF10, KCNA1, TAGLN3, DZIP3, GPR6,
CDCA8, MNAT1, ANKRD6, GPRASP1, SNRNP40, PROX1, SLC6A3, RBBP4, KCNB2, COPG2IT1, PCM1, SEC14L5, CD200, GFRA3, TCEAL2, GABRG2, DRC8, RMI1, TCF12, CRISP2, PHIP, PSMB2, INSR, KIF14, ZNF532,
CCKBR, KIF11, ID4, ZNF223, PIMREG, DOP1A, REV3L, CHAF1B, USP14, PCP4, SMS, SIX1, ZCCHC14, ZFP69B, PDCD6, SCN3A, ANK2, RIBC2, NFASC, LPCAT1, ARL6IP1, MARCHF6, FOXJ3, ASPM, HNRNPA0,
GRP, DPP6, TAF5, TYMS, RAD54B, LOC284244, NOL4, MAP2K4, HNRNPM, GSTT2, ZSCAN16, SNHG14, PSMC3, KLK12, SNCAIP, LRBA, COTL1, PCSK2, GNG4, CASP8AP2, NDST4, PCDHA10, ACYP1, MNS1, CEP162,
CKAP2, ZNF204P, CYB5R1, GMNN, HPX, MARK1, KCNJ6, ARL3, CENPF, ADARB2, CEP112, PVALB, CER1, CENPU, ZFP37, CHD7, XRCC5, CXXC4, AZIN1, S100PBP, TRIT1, FZD3, SLC30A9, SMC2, BOK,
TBCB, PROM1, ZSCAN12, EYA2, ZNF232, RRM1, CACNA1C, ST18, PUM1, CACNA1A, INSM1, ABCA11P, MYCL, CEP97, CNOT6, ELOVL2, PXMP2, GDAP1, FBXO21, CCNB2, GRIP1, TAS2R10, CCP110, ACTA1, UBE2W,
ZDHHC13, PTTG1, YWHAH, ABT1, AACS, MARCKSL1, SAXO6, LRRC3, MYT1L, TLE5, SLC25A4, CCNE2, METTL4, H2AZ2, SEC22A, CEP72, IRAK1BP1, SNAP91, EIF1AY, SYNCRIP, DNALI1, LARP7, DLL3, ABLIM2, ST8SIA3,
AMPH, CCNJ, NELL1, LGI2, GINS2, ZNF516, FAIM, FN3KRP, ATP6V1G2, PATZ1, TBC1D19, ORC3, MAPRE2, WDR7, HERC2, ZNF24, SMAD4, RMST, MRPS15, TENT4A, GRIA1, SFPQ, HNRNPH3, CLDN9, KNTC1,
TMPRSS6, RNGTT, ADIPOR1, KIAA0586, PGAM2, INA, DDX25, CDH8, GABRB3, KLK11, ISL1, XCL1, RAPGEF5, OTULINL, TOX3, PBK, MTMR9, AGPAT5, MEST, ANKRD36B, RIMBP2, TSPYL4, DDC, XCL2, PCNP,
STXBP5L, THRAP3, DNA2, DCTN3, NDUFS5, CALCA, MYT1, MAGEL2, TRIM3, PTTG3P, LHX2, KCNH6, TDP2, ZNF180, BSDC1, SMCHD1, ULK2, H4C3, LYRM2

Low expression (206):
CETN3, CREBBP, TRAP1, YIPF1, SIGLEC6, TKT, CDC42, TPCN1, CREB3L2, PTPN14, MKNK1, ATXN7L1, SAMD4A, COL10A1, DFFA, MAN2A1, SKIL, CD79B, SMYD5, TAP2, TRIP4, AP3S1, ARHGEF1, IGF2BP2, VGLL4,
SREK1IP1, LYL1, RAD52, RRAS, DDOST, CROT, DRAM1, NIP7, LTBP2, UROD, ERF, ZNRD2, HNMT, ATAD3A, ATG12, CERT1, VCPIP1, LIMS1, DDX19A, SLC8B1, NAA80, DIMT1, KLHL21, MYC, IFI16,
ADAP1, FKBP14, SP100, NANS, NFAT5, MAP4, EML2, FAH, NADSYN1, BHLHE40, TRIP6, EXOSC7, IL1R1, ASB9, RALGPS2, JUNB, GAST, FKBP11, COL3A1, PLK2, PML, GTF2H3, AIM2, TNPO1, ACOT11,
CSTA, SYF2, QARS, FEZ2, LAT2, PACSIN3, APOH, TREX1, HBEGF, HEG1, TMEM184C, SMAD3, ZNF593, H1-6, RASSF4, B3GNT3, OAS1, IRS4, SEC24D, GNL3L, ERBB2, SLC25A37, CFB, TNFAIP3, PPIC,
FXYD5, S100A2, CAV1, TNIP2, ENO1, CHRNB2, WDR45, CXCL8, MYBBP1A, GARNL3, RHBDF2, SPDEF, SYNPO, MPP3, TP53TG1, CASP7, USP36, INTS11, AGPAT2, HPN, PLEKHF1, EPHA2, SEC31A, ADGRE5, VCAM1,
MATK, PIEZO1, PRR7, ARHGAP10, GOLGA2, PROCR, XYLT2, NSUN5, ASAP3, H1-2, RPL15, BAG3, RPL32, TNKS2, CD101, NADK, MRPL35, NPAS2, BACE2, UBXN6, ADAM17, SPON1, BTN3A1, CRTAP, TMPRSS3,
MCCC2, RAB11FIP5, RRBP1, GNG5, IMPG2, ZKSCAN1, MKNK2, ZFP36L1, CLDN15, ERAP1, RPS8, CMPK1, CREG1, SERPINA1, TULP1, LAMB2, BAP1, BLVRB, CDK7, EFCAB14, CPT2, ZKSCAN5, CEMIP2, HCRTR2, ZNF217,
ALDH3A1, VWA1, LRCH4, GLI3, TAF9B, TMED3, COQ10B, IL7, PLEKHM1, ZNF394, AHNAK, GORASP1, CEBPB, ZNF652, HECTD3, TWIST1, RER1, CTDSP1, E4F1, RAP2B, RGS10, WDR41, AP1S1, DRG2, PNLIPRP2,
SP110, ZNHIT1, TSPY1, TNFRSF10B, PLEKHB2, CD3D

Gene set: NCI-H209
Small cell lung cancer cell line. (BRENDA Tissue and Enzyme Source Ontology, BTO_0003020)
